Organism: Homo sapiens
Source: Harmonizome dataset GeneSigDB Published Gene Signatures
Set type: PubMedID
Association: gene-PubMedID associations by PubMedID of publication reporting gene signature
Measurement: association by data aggregation

Genes (17):
- ADAMTS1 (ADAM metallopeptidase with thrombospondin type 1 motif 1)
- ALOX15B (arachidonate 15-lipoxygenase type B)
- ANPEP (alanyl aminopeptidase, membrane)
- AREG (amphiregulin)
- ATF3 (activating transcription factor 3)
- AZGP1 (alpha-2-glycoprotein 1, zinc-binding)
- CXCL14 (C-X-C motif chemokine ligand 14)
- ERG (ETS transcription factor ERG)
- FGG (fibrinogen gamma chain)
- JAG1 (jagged canonical Notch ligand 1)
- MAGEA4 (MAGE family member A4)
- POU4F1 (POU class 4 homeobox 1)
- RNASEL (ribonuclease L)
- SFRP4 (secreted frizzled related protein 4)
- TIAM1 (TIAM Rac1 associated GEF 1)
- VAV3 (vav guanine nucleotide exchange factor 3)
- VCAN (versican)

Set: 19356222-Table5
Study: PMID:19356222
Link: http://genesigdb.org/genesigdb/signaturedetail.jsp?signatureId=19356222-Table5
